Premature ovarian failure familial
Homo sapiens, Enrichr library Rare Diseases GeneRIF Gene Lists

Set type: genes associated with a disease
Resource: https://www.ncbi.nlm.nih.gov/gene/about-generif

Genes (38):
- NR5A1 (nuclear receptor subfamily 5 group A member 1)
- UBE2I (ubiquitin conjugating enzyme E2 I)
- CXCL12 (C-X-C motif chemokine ligand 12)
- H19 (H19 imprinted maternally expressed transcript)
- GDF9 (growth differentiation factor 9)
- SMAD3 (SMAD family member 3)
- FSHR (follicle stimulating hormone receptor)
- FOXL2 (forkhead box L2)
- LARS2 (leucyl-tRNA synthetase 2, mitochondrial)
- LMNA (lamin A/C)
- CLPP (caseinolytic mitochondrial matrix peptidase proteolytic subunit)
- NUP107 (nucleoporin 107)
- FOXE1 (forkhead box E1)
- POLG (DNA polymerase gamma, catalytic subunit)
- AR (androgen receptor)
- MCM9 (minichromosome maintenance 9 homologous recombination repair factor)
- MT-CO1 (mitochondrially encoded cytochrome c oxidase I)
- FMR1 (fragile X messenger ribonucleoprotein 1)
- FST (follistatin)
- SYCE1 (synaptonemal complex central element protein 1)
- MCM8 (minichromosome maintenance 8 homologous recombination repair factor)
- EIF4ENIF1 (eukaryotic translation initiation factor 4E nuclear import factor 1)
- MSH4 (mutS homolog 4)
- PSMC3IP (PSMC3 interacting protein)
- TP63 (tumor protein p63)
- HELQ (helicase, POLQ like)
- ACSL6 (acyl-CoA synthetase long chain family member 6)
- STAR (steroidogenic acute regulatory protein)
- INHA (inhibin subunit alpha)
- MCL1 (MCL1 apoptosis regulator, BCL2 family member)
- STAG3 (STAG3 cohesin complex component)
- BMP15 (bone morphogenetic protein 15)
- PGRMC1 (progesterone receptor membrane component 1)
- BRCA1 (BRCA1 DNA repair associated)
- MIR449B (microRNA 449b)
- NANOS3 (nanos C2HC-type zinc finger 3)
- BRCA2 (BRCA2 DNA repair associated)
- AIRE (autoimmune regulator)
